Transcription factor: HOMEZ (homeobox and leucine zipper encoding) (part 3 of 3)
Species: Homo sapiens
Database: TFLink, small- and large-scale evidence

Targets, continued:
SETDB1, KDM3A, AASS, GPHRA, LMO1, BMI1, CCNB1IP1, LDAH, CCDC82, ZNF548, ZNF764, DSN1, CROT, ERBB3, ALDH1A1, EPHA3, MINPP1, APOC4, WDR37, MTMR2, SUCLA2, TLK1, HSPA4L, FHAD1, C12orf60,
AADAC, JRK, TCEANC2, SPRY4, SDK2, FKBP15, SHANK2, H2AC11, RASSF7, CDR2L, ANLN, DIDO1, RBM39, TMPRSS9, UBE4A, ODAM, DYRK1A, B3GNT9, CLNS1A, RPL27A, SORBS2, ZNF563, SYT7, PPM1N, ALB,
ARHGAP25, PRCD, RCL1, SLU7, IPO8, KDSR, RXFP3, UCHL3, SGSM3, ARMC10, RBM12B, TAF1, LSR, LONRF1, ZNF451, LRRC70, XPNPEP1, RAP1GDS1, KLHL20, GNG5, OTUD4, CDK11A, FMNL2, HROB, HS3ST2,
LYPLA1, FBXO16, S100A2, PPP6R1, JAML, TROAP, ARHGEF2, GNG4, ZNF23, ZNF565, HAPSTR1, ZNF839, GART, SLC30A6, MAGOHB, C11orf52, TMEM69, P4HA1, ELP3, PPP1R15A, EPB41L2, MYO9A, SLC6A12, CEP170B, SYNCRIP,
RPS4X, HAX1, LRP2BP, ZFYVE19, DRC10, AIMP2, SUDS3, RNASEH1, ZFAND6, ZNF714, ADM, ASCC2, CDC25C, EPC1, SLC39A11, MEF2A, SLC25A53, SERPIND1, MTHFR, CFAP52, ZNF90, PCNX1, BZW2, TXNDC17, CRAT,
IFT54, STARD10, GALNT12, NUDT18, RXYLT1, ZAR1L, PCNP, SNRNP25, PTPRN, UPP2, CACYBP, BAZ1B, SPRYD4, C5, ARMC2, PNPLA2, NECAP2, TBC1D5, TPD52L2, RPL31, MTA3, WDR25, EEPD1, SLC26A2, LIG3,
HS2ST1, USP43, PSMD9, MTERF2, GALK2, CAPRIN2, SLC7A5, KIAA2013, DNAJC7, RAB10, PLIN2, VPS37B, JMJD4, PHOSPHO1, POLR2J, MAN1A1, DDB2, ALKBH4, AMDHD1, SPC25, MIGA1, STX17, RMDN3, PIAS2, COX7C,
OVCA2, SPTLC1, TYW3, ERI3, SRP68, RANBP6, SCN1A, GIGYF2, PLIN4, FAM204A, PIGN, NAA35, MYO10, TOR1AIP1, PSME1, DCP1A, PSMD12, PLAUR, CARS2, AGO2, HLA-DMA, STUM, IGF2BP3, TNNI2, RPP14,
USP34, YWHAZ, AGPS, PLEKHA1, LRRC23, HIVEP1, RBM23, FAAH2, LMNB2, RPL18, GIN1, SLC26A11, ZNF543, HSPD1, MAX, TMEM86B, CCDC30, MRPL41, DDX21, PCGF3, SMAD7, CPEB3, RAVER1, WASL, MAPK8IP2,
SLX4, GPR158, TCERG1, HJURP, TICRR, ALKBH5, CD164, VPS16, APOBEC3G, GNAS, ROR1, SPRING, NGEF, MRPL57, MTRES1, DYNLL2, FBXO38, BLTP3A, MARVELD2, MAGED1, ACIN1, SGTB, ACSF2, HMGN2, LDLRAD4,
GFM1, SNX27, AXIN2, NUS1, DDX39B, FAM199X, PSMF1, SMIM12, REXO2, THG1L, BCAM, RSL24D1, TMX4, PAH, TPRKB, LYRM1, TAP2, ASRGL1, FIZ1, YY1AP1, ANXA2R, KRIT1, MAP3K9, MED12, CDC42EP4,
MTSS1, FBRS, LEMD2, LRRC61, B9D2, MORN2, PDIA6, MED10, ANKRD46, NDUFAF4, ANGPTL8, URGCP, FGFR1, B3GNT8, HEXIM2, PIP5K1B, NUP62CL, ETFA, NMD3, PRR7, RAP2B, TMC1, AGXT, SEC61A1, CABIN1,
ZNF197, ELF1, CCSER2, NES, WDR27, MAMDC2, ERCC5, ACVR1, ZFTRAF1, CLCN7, ZNF331, SASH1, AK3, USP38, ATF7-NPFF, TNFRSF10C, PIP4P1, ANO10, PTPN12, MED13, FITM2, NFKBIZ, HLF, MYEF2, ATG13,
ANKRD13C, YPEL2, RNF128, SPRY1, ZFYVE26, ATF7IP, ZBTB35, ZNF496, TJAP1, DZIP3, PAFAH1B3, SPRED1, CLTCL1, DENND3, CARHSP1, LAMP1, KCNC1, LNP1, F11, CREB3L2, DAP3, ZBED8, TBCE, NEU1, SLC20A1,
NCEH1, CCER1, MPG, S100A4, SNAPIN, MRPL17, EFCAB10, ERMP1, UCHL5, PHF10, STK10, TRIM59, BPHL, CCDC22, MLPH, TMEM260, RAB6A, ATF4, MAP3K2, MED9, SEC14L4, C18orf54, SNW1, VTN, PIGBOS1,
KLC4, NDFIP2, LHPP, REPIN1, QARS1, EP400P1, ZNF25, LTO1, SFI1, UBAP1, FGFR4, ZNF609, PTPRA, PLK3, CNIH4, HERC4, RBPJ, LCAT, CCDC134, ACADSB, HPF1, RAD51, SDCBP, CPNE2, FYN,
AHSA1, CCT8, ZNF626, PIERCE2, IER3IP1, ESAM, WNT2B, RPL3, TOM1L2, SOX6, CCNG1, SDHB, TAF2, TEF, OXSM, SULT1C2, MBIP, KLB, ATP5PB, PLOD1, RPS13, ADO, SMAP2, ZNF174, GPR160,
SFR1, NKX3-2, AFMID, DSG2, PSMD3, ANKS3, PDE6D, RNF34, MTHFD2L, SLC25A44, ZNF700, CLASRP, FBXW11, SLC25A22, PDS5A, CEBPA, CRYGC, CIAO2A, WRAP53, HACD2, DCDC2, POLG2, SCNN1G, INTS12, PABPC4,
SSR3, EPAS1, TNK2, IPO11, SKAP1, MED25, MPDZ, CCNA2, PBX2, CIPC, STK11, CCT7, CALR, BAZ2A, TBCCD1, RALY, CYB5A, TMEM182, OGA, ATP6V0E1, HSBP1L1, CD70, TMEM52, ACSS3, CHMP4B,
ACOX2, HNRNPDL, RBP4, RAB32, ACBD3, TRAF3IP2, EFCAB12, ADSS1, UBE2M, CENATAC, CELSR1, POLG, STEAP2, ALDH4A1, MED16, EFCAB5, TUBGCP3, C20orf96, GPNMB, MRPS24, NPPB, ACAP2, UGDH, KHDC4, CHAF1B,
MAP2K7, HAL, PSMB1, AIDA, PAFAH2, GINM1, SIRT4, ABCB9, RMND5A, SLC25A4, PALD1, CLDN23, NSUN3, CFAP206, AP2S1, PAK2, ALAS1, MFSD11, AKR1B1, HMGB2, STX10, ANG, SHPRH, DUS1L, PDGFB,
MAP3K10, RNF168, MRPS34, LETM1, ZNF320, ZNG1A, CDCA7L, PALM, THSD4, ZNF559, ARHGAP21, N4BP2L1, TBCA, PRMT1, DHDDS, GNB5, CFAP74, VPS54, CCDC90B, PIP4K2B, METTL25B, RRAS2, OGDH, CCDC32, ZNF776,
RALGPS2, HOOK2, PNPT1, TAS1R1, FOXJ3, NARS2, DDX50, PRRG2, ARSK, MDM2, CAT, ZKSCAN2, PICALM, AVL9, RUFY2, PI4K2A, TTC21B, STAT6, OSBPL10, GSTO1, OTUD6B, CFAP210, AP1G1, APOA1, GRB7,
TEX2, BCAP29, PCYOX1, KPNB1, CDKN2B, KAZALD1, ZNF441, LMAN1, KRABD5, RHNO1, CXADR, KIN, KDM4D, RGMB, SDF2L1, PRICKLE4, INTS9, ARF1, PCGF5, DENND2B, RERE, CFAP70, MMP15, EOGT, CKAP2L,
PCBD2, TRAPPC14, CSKMT, RPS15, TRIM27, AARS2, HMG20A, SLC17A9, CCDC192, DLD, RDH12, ZBTB9, PEX39, NCBP3, ZNF251, VPS50, MORF4L2, MIGA2, DPH3, TBC1D16, WWC2, SLC1A4, SLF2, PSPH, ZNF649,
PCDHB13, ZIM2, PRPF40B, CHLSN, BMS1, ACADS, CCDC85C, CMTM3, RNF24, ARMH3, UBA1, SAXO2, CUL7, LPP, COBLL1, TMEM14B, ATP5IF1, LGMN, CYP4A11, SCAMP1, TBPL1, RBM25, GTF3C2, NDUFB3, PARP3,
NRTN, ZNF426, CPVL, RAP1A, PCDHGB7, MTMR12, SLC31A1, ACTR3C, GLI1, GOLGA8A, YWHAH, EPC2, MCM7, DRC4, PINK1, YBX1, EIF4H, FAM107B, CNBD2, NFKBIA, ZNF445, ZNF326, CEP97, BEND3, CPED1,
NDUFAF8, ORC6, COL16A1, RAP2C, C4orf36, ARIH1, ATXN7L2, KHDRBS3, HDAC2, SLC36A1, TNIP1, WDR33, ZNF91, N4BP2, GTPBP10, BCL9, LARP1, SRP19, SMAD6, CNN2, ARF4, CDK1, PGBD1, CAMKK1, RNASET2,
RWDD4, TOR1AIP2, DCAF13, C7orf57, NLGN2, ZC3H15, USP20, H3C1, OSGEPL1, UNC80, CIBAR1, ZNF787, ECHDC1, NFAT5, TRPV3, VPS33A, MAGEF1, MMADHC, HSPBAP1, CDC42, DCUN1D4, SHMT1, GEMIN4, DRC9, PHB1,
PSTPIP1, DICER1, MICOS13, CRBN, NRL, CDC73, DNAJB11, DNA2, TCP1, NRSN2, CABLES1, CDKL3, ZNF783, RPL36A-HNRNPH2, THOC2, RAG1, SIKE1, FBXO42, ANKRD11, EZH1, TNFAIP2, ACTMAP, TMA16, ZNF417, KANSL2,
PUM1, NUP85, MAP2K3, TOMM22, TFPI, RBBP9, ARHGAP11B, TGFBR3, SLC44A1, TMEM209, ARHGEF39, EPRS1, ITGA2, GOPC, ARHGAP18, LIMA1, RBM4, DUSP6, HAT1, ETHE1, SIN3B, DELE1, CDKAL1, CDC37L1, DET1,
CFAP54, SP7, CHST15, DENND1B, THBS1, RSF1, THAP1, SMURF2, TLK2, MAEA, TOP3B, RAB23, NLRC4, NPHP3, THAP6, OSBP, PIGU, TTL, RFLNA, ZNF281, RAB2B, RFPL2, ZFP69, TMEM175, ARRB1,
ZNF391, ELP6, ZSCAN32, ZSWIM4, PLEKHB1, ANKMY2, EED, PCSK9, MRPL47, SMAD5, PTPN11, UGCG, ELP2, BLOC1S1, PARN, NQO2, ETFDH, KYAT1, UXS1, NUBPL, CYP2E1, STK38L, ALDH16A1, ATOSB, SOCS4,
ANKRD16, TCTN3, NBPF11, ACAA2, C17orf100, CSNK1A1, EVA1B, GLT8D2, C3orf36, CYGB, HECTD4, MAPDA, MVP, CDCA5, SPEG, CLU, CHD1L, SLC12A6, SERTAD3, TRAPPC2, SCARB1, NHSL1, TBC1D7, EAF2, HDDC3,
SEM1, PSMA3, REV3L, SIX1, ABAT, RRP1B, EOLA2, GABARAPL1, CCDC38, EPCAM, FRRS1, DHX40, OSBPL7, SDC2, PSMG4, PCGF2, METTL23, CORO6, PPP2R5E, CLPB, PGBD5, SMIM5, KATNA1, ZNF100, MTF2,
ZSCAN31, EIF2D, SPTY2D1, IL40, SELENOF, POGK, CFLAR, SLC35B3, RNF227, CISD3, NSRP1, ZNF7, PHLDB2, LMCD1, HSPA1B, SREBF2, MATR3, POU4F1, PYROXD2, ZFP37, CNTD1, CHMP3, TTC21A, IMPA1, ACOT1,
RGL1, CENPN, SLC22A5, CPB2, EXOSC9, TM2D3, VEZF1, SERPINA6, CFAP44, DDX27, UBR5, SRSF6, FLVCR2, PROX1, APOBEC3C, IL11RA, PIN1, TANGO6, FDXR, LRRD1, EXO1, TBC1D22A, PSMB7, TSLIG3A, SMIM15,
PCID2, DIABLO, SRSF11, RAB37, SFPQ, SPATA13, MKRN1, PLPPR1, ANKZF1, ZKSCAN4, DIAPH3, NAPG, SREK1IP1, TTI2, DALRD3, PCM1, TACC2, SRXN1, RAB11FIP4, HYCC1, ZNF623, DAGLA, RPGR, PAN3, CFAP298-TCP10L,
ANKRD31, TMEM248, BUD13, BCL7C, SMIM30, CKAP2, RPL36, GPAT3, ZDHHC18, KHNYN, CHDH, MALSU1, HSP90B1, AKAP1, KRCC1, RBIS, ESYT2, HSPE1-MOB4, SLC38A9, CCDC43, MFF, KLHL18, CTTN, KIAA1143, CAPN12,
SMIM7, IPO7, ZMYM5, TSHZ1, TGIF1, BAZ2B, TGFB1, SEMA6A, MDM4, ARID1B, ADAM22, TUBB2A, PYM1, ST6GALNAC6, CUTC, GLTPD2, PSCA, VPS8, SCN9A, VPS41, WDR77, DNTTIP2, CCNB1, CFAP58, GINS3,
SNRPB2, RAD18, GALNT18, ZNF763, ACSL5, LRMDA, CPS1, AMD1, RNF44, ACTR10, AKAP3, URM1, ANGPTL3, TTC14, KCTD14, NDUFS8, GSR, ADRM1, PTCD1, RBM48, PDF, IFITM2, ZNF511, CPT1B, AIRIM,
ATN1, LRRC1, SYT14, LUC7L3, TGFB3, PHF13, RSAD1, ZBBX, WDR35, FAHD1, PSD, HBS1L, RBM47, FASTK, TIMM21, PPIL4, MT2A, MNT, ZNF518A, SOCS2, ASCC1, MAP3K7, BBS1, DYNLRB1, LSM11,
TMEM82, TAB1, TRIM44, ZFPL1, AIFM2, SRP14, NOP58, PRP4K, DNAJC1, ESRRA, PTGR2, ENTPD7, NOS3, WWP2, POLN, SIPA1L3, PGAP1, ATF7IP2, RPL10A, MARCHF9, NDEL1, FAM114A2, YTHDC1, MAP4, SELENOP,
TALDO1, DEPP1, KBTBD4, MEF2D, PLS1, RUVBL1, EGLN3, PRSS51, CRELD1, GLIPR1L1, RARA, LYAR, ASB1, DRC3, ST6GAL1, ZFP36, CLN3, SKIC3, MAML2, TXNRD1, ZNF280C, LAMC1, TMEM181, RAB17, MTERF1,
ALDH1L1, RAD51B, NACA, CLYBL, ATP2B4, EXOC3L1, EAPP, SERPINA1, SQOR, MFAP1, SCLT1, CDCA7, BMP2K, SLC9B1, MBTPS1, SIRT6, FBXL15, SAMD3, MRPS17, DNAJC19, PRDM11, PLK1, FIS1, DRC7, GDF15,
C1orf56, LMLN, SPEF1, RPLP2, PPIL2, H2BC14, RPL41, TUBA1B, ZNF615, SMG7, JMJD6, SLC25A51, PDXK, CTSV, SLC25A28, GID8, ASH1L, ADAMTS17, MLEC, ZNF221, BNIP2, RAB5C, AGTR1, NEK4, ANKRD55,
MRPS11, MED15, TESC, FRZB, ARHGAP29, MAP3K1, UBFD1, VPS37C, COX7A2, CHCHD1, CNOT7, NFIB, DISC1, DLG1, CIMIP2B, DHRS13, ZNF433, FAM120B, JAG1, LCN10, UGT2B4, UBXN2A, VRK3, HOMEZ, ACAA1,
RBM24, FRAT1, AK9, POLA1, CFDP1, SORBS1, NDUFB7, RBM27, ESF1, HMG20B, ZNF493, LMO7, NDRG1, EIF2AK1, ENO2, SLC9A1, XKR9, PTK2, LYPLAL1, SUN3, STYXL1, PIK3R2, GGCX, PRC1, RPL17,
CENPX, SNRPD3, SOWAHC, GTF3C6, SHISA5, PPP3R1, FOXRED1, TRIAP1, RASSF1, CLEC16A, ECT2, TRPC1, UBE2L3, PDCD6, EML3, CDKN1B, GPC3, VPS37A, DNM2, CACNG2, TERF2, IL1RAP, ILF3, CRIM1, TUBGCP4,
RNF10, HSPE1, UBE2S, LRRC42, POLK, SENP6, NHERF1, ZNF75D, ITIH4, CACNB1, TMBIM4, MCM3AP, ABLIM1, POM121, TIMM29, TXN, MYNN, ARFIP1, CRIPT, PPP2CB, TRIM13, ORMDL2, ARMC1, EIF3E, UTP14A,
TLE2, MORC3, TMC4, ZBED11, NLK, NSUN5, SMG5, CPOX, ZNF510, MICU2, HEXIM1, ACTL6B, SRRM1, FAM229B, C15orf40, CCAR1, TOGARAM1, NUP37, SYN1, ZNF207, NSDHL, FABP1, EI24, VPS25, UNC13A,
ITGB3, CHPF, R3HCC1, LIG1, RPS6KB2, MYO9B, SYNGR4, EHD1, DMGDH, KYNU, CHERP, ZC3H12A, CTCF, UBE2A, ZCCHC4, INTU, CPN1, RNF20, GCH1, PCYOX1L, POGZ, SPRYD3, ACO1, PHLPP1, AGGF1,
POLR3G, HPS3, RTKN2, EMX1, ITPA, NIBAN3, RREB1, S100A16, SLC35A3, SLC50A1, AAK1, CNNM2, MRE11, ANKDD1B, MEGF8, CSTPP1, GLRA1, CNIH2, CFAP276, DBI, RTTN, ANKRD10, FAN1, SIPA1, SRR,
MTMR9, ZNF552, IPPK, ZNF544, PAQR9, ARL6IP5, TRNT1, COQ8A, DENND5A, EXOSC6, RAD52, TRIR, C4orf33, CYP3A43, GRK4, EIF3M, CBL, TNFRSF10B, PAK1IP1, CBLN3, KDM7A, PAIP2, HSPB1, HP1BP3, BLZF1,
TSN, CERCAM, TSPYL1, TOP2B, PIM2, ADAP2, SF3B6, TSC2, BUD23, NBR1, UBA3, MND1, TMEM191B, H2BC4, C2orf69, USP7, RABL2B, COX11, THAP9, DLGAP5, MPLKIP, TTC39A, IL6ST, UMAD1, MMP11,
ACAD8, TMEM217, PYURF, HSP90AA1, TMEM50B, ZNF704, NBPF19, BTG3, RAB22A, HGD, DGKG, SCUBE2, EXD2, SPIN2B, KIAA0753, ZFP90, WAS, G2E3, NUDT19, DIAPH1, ZNF664, TCTN1, CDKN2AIP, COX7A2L, NEURL3,
RIOK2, NEK9, CLGN, RALGAPA2, TOMM7, TMEM9B, LSS, SRSF3, AAAS, SKIDA1, CREG1, TVP23C, HDAC11, SNAI1, DNAAF3, SNAPC4, SELENOH, MTMR3, ADORA3, HMGA2, XPNPEP3, MLNR, BFSP1, MEIS2, CWC27,
ZNF19, POP7, PIAS1, LANCL2, PATL1, BACE1, MRPL44, NEURL4, WWP1, DROSHA, TCP11L1, EOLA1, KDM1B, CDC23, EIF2AK3, ZBTB40, PCTP, BKGD, PINX1, ELAC1, IFT122, CEP295, TMOD3, XXYLT1, MRPS10,
PCNX3, TIGD6, ZNF367, CTR9, ALCAM, KPNA4, ASGR2, VPS4B, F2, DAGLB, NDUFA5, RAN, CCDC18, TECPR1, DNAJC21, NEMP2, GLMP, RAB20, RBPMS, SCAND1, CTDSP1, RPP30, SH3GLB1, SLC19A2, PRKCI,
PSMC1, ZBTB25, AKAP19, FANCI, PDE11A, USP33, RBM42, ZNF3, AP5M1, STARD3NL, TAB3, WDR20, TMCO6, VPS13D, TBL3, ADAM10, UBC, ZSCAN12, HSPA8, PGK1, WNT9B, CD300LG, SSU72, HERC5, PKD2,
KRAS, TPI1, DHRS12, EFCAB13, METTL25, DDX51, CATIP, KATNIP, ZNF304, HILPDA, NDUFS1, VCPKMT, EDRF1, PIK3C2A, MPC2, LIG4, SLC31A2, C5orf15, UTP23, TOMM20L, ATP6V1G2, CLK1, C3orf38, VPS29, SNRNP27,
ADD1, MRPL11, ASCC3, ACY1, TSPAN13, HMOX2, ADHFE1, STAG2, GOLPH3L, C19orf53, DOCK4, E2F6, SMNDC1, ALDH3B1, MRPL4, ZMAT2, MRPL40, FTSJ3, TVP23B, PUM2, MORN5, NPC1L1, FA2H, RPL13, PKN2,
CDC14B, GOLM2, C1GALT1, GNPNAT1, SYT12, DIP2C-AS1, PPM1H, ZNF81, ERICH6, C11orf68, ATG5, RNF130, NPTN, PREX1, BLTP1, BPIFB1, PRPF18, SNAPC3, RSPH10B, NMRK1, TOP2A, ZNF646, MARF1, CD2BP2, NSG2,
ZNF525, BCAR1, PIGW, MARCHF3, RPL11, KCTD11, ZNF280B, SRP9, MOB1B, DPY19L3, SNTB2, RCC1, MAPK6, ATP6V1H, CALM2, SNX18, SNCB, NEK10, MPZL1, TMEM268, VPS35, DNAJB14, CARM1, ZFP64, PISD,
PRDX6, GOT2, CRCP, TPD52L1, DNAJB12, RNF167, RETSAT, RESF1, STPG1, VAPB, ARSF, SLC22A10, EME2, RPL5, ZNF846, SBNO2, OXA1L, WDR24, B3GNT2, VILL, PLPP5, RECQL, NKTR, PPM1G, RMI2,
MCM4, METTL2A, SWAP70, WFIKKN1, RABGEF1, IKZF5, ZNF875, CFAP298, OTUD3, ADAT2, PLIN5, CBX3, FANCE, THOC5, NELFA, RRM1, MGAT5, JADE1, DHX34, PRPF38A, GGNBP2, FGL1, GPR108, TLE6, PTPRS,
UHMK1, CDS2, NTN4, DHTKD1, ZDHHC14, LCMT1, PDZK1IP1, RHOT1, BCAR3, SLTM, ZNF589, ENOSF1, ZNF256, PC, MTHFSD, IQCB1, DPP8, CNNM4, GIPC2, GLRX3, PRPF19, NDC80, FBXL5, KIZ, FRK,
RHCE, RCAN3, ZNF48, GUF1, ARL13B, BIRC6, SLC35D1, TIMM23, RANGRF, STAT1, NRP1, SCNM1, C2orf76, TMTC3, STARD9, NIPA1, ARMCX3, CDC25B, MOK, SNX24, DDX19A, ATP5F1E, IPO5, ZNF597, RACK1,
NGDN, KLHL23, GAD1, SLC71A1, GRPEL2, ZFHX2, ZNF765, USP39, COMMD9, PLCXD2, IMPDH2, SCP2, OLFM1, ATG4A, CCZ1, KLF7, SPAG4, LRG1, CRHR1, TMEM39A, SBF2, QRSL1, HADHA, STX18, ASH2L,
MAT1A, ADAM9, GDF5, SLC27A3, PITPNM3, ANKRD36, SEPTIN9, MRPL45, DEF8, IFIT1, DMTN, DNAAF10, MVD, E2F8, PTPA, ALG5, ELL, TDP2, ZC2HC1A, TMEM106C, MTLN, PPP5D1P, RNF19A, YAE1, CNTLN,
DNAJA1, MASP1, PACRG, NUDC, TASOR, KXD1, DGAT1, MEAF6, ARSA, EXD3, TAF1A, PLXNB1, RAC1, PGS1, SLC25A1, DDX56, RAB3GAP1, NDUFA7, RWDD1, DDX28, SLC27A4, C8orf44, TACC1, ARL4A, CCDC146,
SEC11C, TYMS, CYBA, ALG13, TRAPPC12, PWWP3A, ARFIP2, CCN2, FKBP3, KICS2, ACAT2, SLC16A5, RPRD1B, SFT2D1, ANKRD49, RBM12, PJA2, SMIM35, DDIAS, SPECC1L, NUCB2, MBD3, HEMK1, ZSCAN16, ACADM,
ASMTL, TMEM147, ZNF689, RABGAP1L, RAB5IF, ZDHHC3, WHRN, FAF1, SLC9B2, FOXN2, CES5A, MAP3K13, PITPNB, BTBD10, SIDT2, WSB2, ARL17A, ZDHHC16, MAML3, TXNL4A, DOK1, CENPF, PIGV, SGK1, LPCAT4,
NCOA7, CAMK2D, PCK1, ABHD14B, PEX13, UBE2T, CYP2R1, PFDN5, AMIGO2, ELOVL2, KBTBD8, SH3RF2, RBM26, PTPRM, DPY19L4, SERAC1, MCEE, SAPCD1, SLC25A45, MED30, FOXP1, PRIM2, SYNGR2, GXYLT1, PPP1R12C,
ABCA5, MFN1, FAHD2A, A1CF, ZFP36L2, TFDP2, PA2G4, CCT4, PLEKHH1, POLR1A, TGIF2, ITFG1, KIFC1, STRBP, IFT172, SLC3A2, LRP11, B3GAT3, SYN3, PIK3IP1, TIGIT, CASTOR1, AKR1C4, SLFN12, VRK1,
AP4M1, TEAD1, DHX57, CIZ1, METTL16, LRR1, DNLZ, SREBF1, SRA1, POLR2L, DCTD, YWHAQ, UBL3, MATCAP2, ADK, MIF, TLCD3B, CCND3, IGLV6-57, ARRDC1, ITGA3, PHC3, SLC25A18, PPP2R1B, UGT2B11,
LINC02961, ABHD16A, PLAC9, SIAH2, C9, MBNL1, PRTG, DUSP7, NVL, SUGP1, CTNNBL1, DEPDC1, ODC1, WDR43, NMT1, COMTD1, FHIP1A, BPNT1, FANCB, PARP11, NUP43, SNX5, ZNF879, PLCL1, ACAT1,
RPA3, UTP18, KDM1A, DNAAF8, EML4, EBPL, PSRC1, FAXDC2, TTLL1, PIP5KL1, RCC2, LTAP1, LYSMD3, AP3S1, HSD17B12, SCLY, PDE4D, HSBP1, PPP1R35, PTK7, MPHOSPH8, DRC2, CHMP2A, BCS1L, P2RY6,
ATXN2L, RETREG2, ERBB2, PDAP1, OSR2, MLF2, PEAK3, LRIG2, C11orf71, SUCO, ZNF20, TGFBR2, ZNF621, YWHAB, RAB11B, PRUNE2, BANP, TMCO2, RHOF, PMM2, ESCO1, STX1B, HABP4, NSD3, CLSPN,
PSMD4, LONP2, DHRS4L2, CENPW, DLL1, PDSS2, TRIP10, ATP6V1B2, DDHD1, SPATA6L, SLC25A40, HECA, PTDSS1, MECR, SRI, APH1A, ARHGAP22, MRPL52, LHFPL5, PRH1, ERAP1, XRCC5, MID1IP1, TRIM15, MISP3,
DEAF1, GALT, CEP135, RHBG, ECI1, APBA1, SGO2, ERCC6L2, ZC3H10, SCGB2B2, UGP2, NBN, DDX6, CCDC34, FOSL1, CEP95, ATRN, OGT, NOXO1, EMILIN2, TXNDC12, GRK6, ANAPC11, NUB1, ZNG1C,
ATP8B3, NGRN, ZNF274, RUNDC3B, TRIM38, INPP5D, CCDC24, RCHY1, POU2AF1, GNAQ, IL18R1, FOXA2, SLC68A1, TMEM127, USP44, DGKD, ZNF594, NEDD4, IL1R1, COMMD5, GTF2A2, NLN, CDC16, WDR93, AK2,
HPS5, HAGH, ZNF121, MED7, GNE, PTP4A1, EEF1E1, SOS2, ITGAE, ZBTB45, SLC39A10, FAM149B1, SPON2, ATP6V1D, ZC3H7B, SLCO2A1, POU6F2, HNRNPD, RPL32, APOA2, PTPN4, DHFR2, IFT57, DCAF15, GALE,
INTS8, COPS4, CDIP1, NAMPT, GTF3C1, CYP7A1, CSRNP2, SORBS3, RC3H2, KCTD19, RPS16, C11orf24, TIGD1, SVIP, MRPL54, FBXW2, FAM76B, SLC17A5, ANKRD29, TIMP1, LRP12, KIF20B, FURIN, DTD2, CALU,
UBQLN1, KCNH6, FBXW7, LIN52, GK, CACNA2D4, EMC9, KIF1B, RRP1, MTHFD1L, DLEU1, STRIP1, ARRDC4, CARNMT1, AREL1, H1-4, ZNF740, LATS2, SYT1, CST9, RSRC2, SUB1, CHIT1, GANAB, FSTL3,
PRR4, BAG1, PTK2B, ZNF84, SFXN4, LAMTOR1, TMEM37, POLR3B, CDK3, TMEM222, METTL4, CORO2A, DPP3, TBC1D19, HYAL2, AMT, HIP1, CLDN16, FSIP1, CYP8B1, ENO1, POLE, SLC16A6, SFXN5, PROKR1,
ZDHHC20, ILRUN, CREB3, SPOUT1, SPPL2A, AGK, KIFAP3, ETFBKMT, XRN2, HAUS2, RNF122, GET3, KBTBD2, NOP10, ZNF710, BCKDK, FOXQ1, SLIT3, TTC17, PLGRKT, KMT2E, DAPK1, SLC51B, FBF1, PSMB4,
FIGN, PRKRIP1, PMS2, LAX1, LIMS1, CXCL8, GINS1, GPR39, SUMO2, ATAD3B, CENPI, ZNF214, SPATA20, OSBPL6, PPP4R2, RPL30, CORO7, CDKN1A, ISM1, STK33, PXK, SLC49A3, KCNG3, RMP64, HEG1,
RNF139, GRB2, PSD4, RAP1B, TMEM214, CITED4, MIMS2, RNF11, DNAJC14, FASTKD1, XPOT, LLPH, ALG8, PLEKHA6, RTN4IP1, EPHA1, SCRN2, E2F3, TRIM36, CFB, CIMIP5, SETD2, TRMT10C, DNAJC8, PWWP2B,
IGF1R, CNTRL, TTC1, C6orf62, ZNF564, CCM2, RASSF5, UTP25, SESN2, KLKB1, ACSL6, TXNDC9, CD36, ACOT8, GLE1, GGACT, RHOC, NDUFB6, PTRH2, BAG2, MINDY1, HSD17B7, RPS28, UBE2V2, EYA3,
MAP1LC3B, B4GALT4, OBSCN-AS1, TSC22D2, IFT80, SLC25A6, EPB41, PNO1, BPNT2, SMARCC2, TRIM50, AK1, RABGGTB, REPS1, PPFIBP1, WDR74, ZNF792, TXLNA, MAGED2, CDC50A, BIN1, OSTC, DVL3, GAPVD1, PERP,
EIF5, LRIG1, DPP7, ZNF184, PDLIM2, FUT6, CCDC159, SPIN3, CDR2, PPP1CC, NINJ1, PLEKHA8, PRICKLE1, ATXN3, DUSP16, ADORA2A, HEXA, SETD5, APBB3, SYDE2, PARP2, METTL8, AP3B1, CCZ1B, CCNJ,
PRKAB2, EFHC1, USP25, SPART, OLFM2, NUTF2, SPRED2, ZNF737, IFRD2, WIPF2, CEBPB, RBL1, RANBP3, HDGF, LIN28B, ELMO2, PPWD1, SGK2, MRPL15, SIAE, TAFA4, AMMECR1L, HMGCR, UBXN7, RNASEH2B,
DDX1, SECTM1, PAXBP1, CTNND1, CPD, LGALS1, CLDND1, C2CD4A, LAPTM4B, PDZD8, SH3PXD2B, NAP1L1, TMEM135, ZNF282, GNPTAB, DPH5, ATP1B1, BLOC1S3, AFF1, PPT2, STIMATE-MUSTN1, AGA, IRF9, CATSPERB, CEP192,
KIDINS220, ZNF490, WDR86, CNPPD1, RPUSD2, LOXL3, AKT1, RELL1, RABL3, SERPINA12, HEY2, CHMP6, ADAM11, EMSY, ANKHD1-EIF4EBP3, CAMLG, TNRC6A, FAM50B, ARPIN-AP3S2, CARMIL2, NHP2, RAB11FIP3, OSTF1, ASGR1, ZNF416,
TMEM18, MRPL1, AP2A1, ABCB1, SULT2A1, FNTA, EXOSC3, TSHR, POC5, CCNG2, ZNF189, PSPC1, AATF, RINT1, YAF2, CPNE3, BBOX1, WDR45B, RP9, IL5, SCO1, SLC25A10, WDFY2, TCIM, LNPK,
RTN4, MED21, F10, TBC1D4, EEA1, CLCC1, ERO1B, PIM1, WDR12, FBXO46, SNAP23, MAP2K1, SLC25A38, COPB1, MYOM1, C17orf67, PPCDC, AKAP13, ZNF581, SEPTIN2, ZNF354B, RPAP3, HSCB, ANKRD2, GOSR2,
SEMA3B, PLAC8, SLC25A37, ZNF596, UBE3D, PDCL3, GIT1, TIPRL, SOX7, SMAD4, ZNF33A, PKHD1L1, TMEM51, PDLIM5, RPL26, MED26, NUP35, DIS3L2, FRS2, RBMS1, NYAP1, PIGO, SLCO2B1, KMT5C, HDIP1,
TMEM79, ZFAND4, MAFB, PHYH, GLO1, SRFBP1, CCDC107, PSMC2, TMC7, ERCC8, DRG1, PLCXD1, YME1L1, UFM1, IGFL4, ABRAXAS2, GYG1, PFKFB4, NMBR, ACE2, RPL34, GPI, UROD, TIAL1, CARD19,
PTBP3, TBC1D9, APLF, IFI6, ATP5MF-PTCD1, OST4, HNRNPL, SPDL1, ST3GAL6, SF3B5, FBXO43, NET1, GEMIN5, ZNF195, DOK4, MAB21L3, MASTL, ATG12, IRF2BP1, AP3S2, MISO1, TMIGD3, TBC1D8, ENOPH1, ZNF16,
SSBP1, CCDC88C, SNRNP48
